lung adenocarcinoma
Drosophila melanogaster, Alliance of Genome Resources disease annotations

A lung non-small cell carcinoma that derives from epithelial cells of glandular origin.

Identifier: DOID:3910
Synonyms: adenocarcinoma of lung; bronchogenic lung adenocarcinoma; LUAD; nonsmall cell adenocarcinoma; non-small cell lung adenocarcinoma; PADC
Parent terms: is a adenocarcinoma; is a lung non-small cell carcinoma
Child terms with annotated genes: bronchiolo-alveolar adenocarcinoma (7)
Evidence codes: IEA electronic annotation

Associated genes (129):
- pix (pixie): marker via orthology, IEA based on ABCE1 (Hsa)
- fkh (fork head): marker via orthology, IEA based on FOXA1 (Hsa)
- AMPdeam (AMP deaminase): marker via orthology, IEA based on AMPD1 (Hsa)
- Timp (Tissue inhibitor of metalloproteases): marker via orthology, IEA based on TIMP3 (Hsa)
- CG4332 (uncharacterized protein): marker via orthology, IEA based on CLPTM1L (Hsa) | implicated via orthology, IEA based on CLPTM1L (Hsa)
- Jra (Jun-related antigen): marker via orthology, IEA based on JUN (Hsa)
- CG7011 (uncharacterized protein): marker via orthology, IEA based on ERGIC3 (Hsa)
- Idh (Isocitrate dehydrogenase): marker via orthology, IEA based on IDH1 (Hsa)
- Src42A (Src oncogene at 42A): marker via orthology, IEA based on SRC (Hsa)
- hep (hemipterous): implicated via orthology, IEA based on MAP2K7 (Hsa)
- Spn53F (Serpin 53F): marker via orthology, IEA based on SERPINA3 (Hsa)
- Axn (Axin): implicated via orthology, IEA based on AXIN2 (Hsa)
- CG1620 (uncharacterized protein): implicated via orthology, IEA based on MIER3 (Hsa)
- Egfr (Epidermal growth factor receptor): implicated via orthology, IEA based on EGFR (Hsa), ERBB2 (Hsa), ERBB3 (Hsa), ERBB4 (Hsa)
- Eaat1 (Excitatory amino acid transporter 1): marker via orthology, IEA based on SLC1A5 (Hsa)
- zfh2 (Zn finger homeodomain 2): implicated via orthology, IEA based on ZFHX3 (Hsa)
- RunxB (Runt related B): marker via orthology, IEA based on RUNX1 (Hsa)
- Cyp12a4 (Cytochrome P450 12a4): marker via orthology, IEA based on CYP24A1 (Hsa) | implicated via orthology, IEA based on CYP24A1 (Hsa)
- Gp93 (Glycoprotein 93): marker via orthology, IEA based on HSP90B1 (Hsa)
- Cyp12d1-p (Cytochrome P450 12d1 proximal): implicated via orthology, IEA based on CYP24A1 (Hsa) | marker via orthology, IEA based on CYP24A1 (Hsa)
- SmB (Small ribonucleoprotein particle protein SmB): marker via orthology, IEA based on SNRPB (Hsa)
- Btk (Bruton tyrosine kinase): marker via orthology, IEA based on BTK (Hsa)
- E2f1 (E2F transcription factor 1): marker via orthology, IEA based on E2F1 (Hsa), E2F3 (Hsa)
- JMJD6 (Jumonji domain containing 6): marker via orthology, IEA based on JMJD6 (Hsa)
- Spn55B (Serpin 55B): marker via orthology, IEA based on SERPINA3 (Hsa)
- Meltrin (meltrin): implicated via orthology, IEA based on ADAM28 (Hsa) | marker via orthology, IEA based on ADAM28 (Hsa)
- HP1b (Heterochromatin Protein 1b): marker via orthology, IEA based on CBX5 (Hsa)
- nAChRalpha3 (nicotinic Acetylcholine Receptor alpha3): implicated via orthology, IEA based on CHRNA5 (Hsa); IEA based on CHRNA3 (Hsa), CHRNA5 (Hsa) | marker via orthology, IEA based on CHRNA3 (Hsa), CHRNA5 (Hsa), CHRNB4 (Hsa)
- lz (lozenge): marker via orthology, IEA based on RUNX1 (Hsa)
- nAChRalpha1 (nicotinic Acetylcholine Receptor alpha1): implicated via orthology, IEA based on CHRNA5 (Hsa) | marker via orthology, IEA based on CHRNA5 (Hsa)
- Lerp (lysosomal enzyme receptor protein): implicated via orthology, IEA based on Igf2r (Rno)
- siz (schizo): implicated via orthology, IEA based on IQSEC1 (Hsa)
- E(spl)m3-HLH (Enhancer of split m3, helix-loop-helix): marker via orthology, IEA based on BHLHE41 (Hsa)
- Pvr (PDGF- and VEGF-receptor related): marker via orthology, IEA based on CSF1R (Hsa)
- Ptp10D (Protein tyrosine phosphatase 10D): marker via orthology, IEA based on PTPRB (Hsa)
- HtrA2 (HTRA2-related serine protease): implicated via orthology, IEA based on HTRA1 (Hsa)
- Calr (Calreticulin): implicated via orthology, IEA based on CALR (Hsa)
- emb (embargoed): marker via orthology, IEA based on XPO1 (Hsa)
- Antp (Antennapedia): marker via orthology, IEA based on HOXB7 (Hsa)
- E5 (E5): marker via orthology, IEA based on EMX2 (Hsa)
- Spn28B (Serpin 28B): marker via orthology, IEA based on SERPINA3 (Hsa)
- hop (hopscotch): implicated via orthology, IEA based on JAK2 (Hsa)
- hyd (hyperplastic discs): implicated via orthology, IEA based on UBR5 (Hsa)
- hbn (homeobrain): implicated via orthology, IEA based on ALX4 (Hsa)
- mr (morula): marker via orthology, IEA based on ANAPC2 (Hsa)
- FucT6 (alpha1,6-fucosyltransferase): marker via orthology, IEA based on FUT8 (Hsa)
- Top2 (Topoisomerase 2): marker via orthology, IEA based on TOP2A (Hsa)
- Spn28Db (Serpin 28Db): marker via orthology, IEA based on SERPINA3 (Hsa)
- Cyp12a5 (Cytochrome P450 12a5): implicated via orthology, IEA based on CYP24A1 (Hsa) | marker via orthology, IEA based on CYP24A1 (Hsa)
- Fas3 (Fasciclin 3): marker via orthology, IEA based on Cadm1 (Rno)
- pdm3 (pou domain motif 3): marker via orthology, IEA based on POU6F1 (Hsa)
- CG6083 (uncharacterized protein): marker via orthology, IEA based on AKR1A1 (Hsa)
- CG4896 (uncharacterized protein): marker via orthology, IEA based on RBM10 (Hsa)
- eco (Establishment of cohesion): implicated via orthology, IEA based on ESCO2 (Hsa)
- Spn47C (Serpin 47C): marker via orthology, IEA based on SERPINA3 (Hsa)
- Spn88Eb (Serpin 88Eb): marker via orthology, IEA based on SERPINA3 (Hsa)
- CG15356 (uncharacterized protein): marker via orthology, IEA based on EMSY (Hsa)
- Psi (P-element somatic inhibitor): marker via orthology, IEA based on FUBP1 (Hsa)
- Mi-2 (Mi-2): implicated via orthology, IEA based on CHD4 (Hsa)
- SC35 (SR family splicing factor SC35): marker via orthology, IEA based on SRSF2 (Hsa)
- CG7378 (uncharacterized protein): marker via orthology, IEA based on DUSP26 (Hsa)
- SmE (Small ribonucleoprotein particle protein SmE): marker via orthology, IEA based on SNRPE (Hsa)
- JhI-21 (Juvenile hormone Inducible-21): marker via orthology, IEA based on SLC7A5 (Hsa)
- Muc11A (Mucin 11A): marker via orthology, IEA based on MUC1 (Hsa)
- nec (necrotic): marker via orthology, IEA based on SERPINA3 (Hsa)
- Cdk4 (Cyclin-dependent kinase 4): marker via orthology, IEA based on CDK4 (Hsa), CDK6 (Hsa)
- Gpxl (Glutathione peroxidase-like): marker via orthology, IEA based on GPX3 (Hsa)
- eEF2 (eukaryotic translation elongation factor 2): marker via orthology, IEA based on EEF2 (Hsa)
- CG4887 (uncharacterized protein): marker via orthology, IEA based on RBM10 (Hsa)
- SF2 (Splicing factor 2): marker via orthology, IEA based on SRSF1 (Hsa)
- Pi3K21B (Pi3K21B): marker via orthology, IEA based on PIK3R1 (Hsa)
- Spn43Aa (Serpin 43Aa): marker via orthology, IEA based on SERPINA3 (Hsa)
- htl (heartless): implicated via orthology, IEA based on FGFR4 (Hsa)
- Spn28Da (Serpin 28Da): marker via orthology, IEA based on SERPINA3 (Hsa)
- Pph13 (PvuII-PstI homology 13): implicated via orthology, IEA based on ALX4 (Hsa)
- Traf4 (TNF-receptor-associated factor 4): marker via orthology, IEA based on TRAF4 (Hsa)
- Sdc (Syndecan): marker via orthology, IEA based on SDC1 (Hsa)
- by (blistery): marker via orthology, IEA based on TNS1 (Hsa)
- nAChRbeta2 (nicotinic Acetylcholine Receptor beta2): implicated via orthology, IEA based on CHRNA5 (Hsa) | marker via orthology, IEA based on CHRNA5 (Hsa)
- Muc12Ea (Mucin 12Ea): marker via orthology, IEA based on MUC1 (Hsa)
- Cyp49a1 (Cytochrome P450 49a1): implicated via orthology, IEA based on CYP24A1 (Hsa) | marker via orthology, IEA based on CYP24A1 (Hsa)
- E(z) (Enhancer of zeste): marker via orthology, IEA based on EZH2 (Hsa)
- XNP (XNP): marker via orthology, IEA based on ATRX (Hsa)
- Dsor1 (Downstream of raf1): marker via orthology, IEA based on MAP2K1 (Hsa)
- WDR79 (WD repeat domain 79): marker via orthology, IEA based on WRAP53 (Hsa)
- Myc (Myc): implicated via orthology, IEA based on MYC (Hsa)
- Cyp12b2 (Cytochrome P450 12b2): marker via orthology, IEA based on CYP24A1 (Hsa) | implicated via orthology, IEA based on CYP24A1 (Hsa)
- Cyp12d1-d (Cytochrome P450 12d1 distal): marker via orthology, IEA based on CYP24A1 (Hsa) | implicated via orthology, IEA based on CYP24A1 (Hsa)
- Spn31A (Serpin 31A): marker via orthology, IEA based on SERPINA3 (Hsa)
- Set2 (SET domain containing 2): implicated via orthology, IEA based on SETD2 (Hsa)
- CycD (Cyclin D): implicated via orthology, IEA based on CCND1 (Hsa); IEA based on CCND2 (Hsa) | marker via orthology, IEA based on CCND1 (Hsa)
- rdx (roadkill): marker via orthology, IEA based on SPOP (Hsa) | implicated via orthology, IEA based on SPOP (Hsa)
- Sox14 (Sox box protein 14): marker via orthology, IEA based on SOX4 (Hsa)
- ptc (patched): implicated via orthology, IEA based on PTCH1 (Hsa)
- Spn27A (Serpin 27A): marker via orthology, IEA based on SERPINA3 (Hsa)
- Cyp12c1 (Cytochrome P450 12c1): marker via orthology, IEA based on CYP24A1 (Hsa) | implicated via orthology, IEA based on CYP24A1 (Hsa)
- Spn42Dd (Serpin 42Dd): marker via orthology, IEA based on SERPINA3 (Hsa)
- sl (small wing): marker via orthology, IEA based on PLCG1 (Hsa)
- Plod (procollagen lysyl hydroxylase): marker via orthology, IEA based on PLOD2 (Hsa)
- Spn28Dc (Serpin 28Dc): marker via orthology, IEA based on SERPINA3 (Hsa)
- Xpc (Xeroderma pigmentosum, complementation group C): marker via orthology, IEA based on XPC (Hsa)
- FER (FER tyrosine kinase): implicated via orthology, IEA based on FES (Hsa)
- G9a (G9a): marker via orthology, IEA based on EHMT2 (Hsa)
- Spn88Ea (Serpin 88Ea): marker via orthology, IEA based on SERPINA3 (Hsa)
- XRCC1 (XRCC1): implicated via orthology, IEA based on XRCC1 (Hsa)
- LRP1 (LDL receptor protein 1): implicated via orthology, IEA based on LRP1B (Hsa)
- ems (empty spiracles): marker via orthology, IEA based on EMX2 (Hsa)
- Sytbeta (Synaptotagmin beta): marker via orthology, IEA based on SYT13 (Hsa)
- Pc (Polycomb): marker via orthology, IEA based on CBX7 (Hsa)
- Lpt (Lost PHDs of trr): implicated via orthology, IEA based on KMT2C (Hsa) | marker via orthology, IEA based on KMT2C (Hsa)
- nAChRalpha4 (nicotinic Acetylcholine Receptor alpha4): marker via orthology, IEA based on CHRNA5 (Hsa) | implicated via orthology, IEA based on CHRNA5 (Hsa)
- mnd (minidiscs): marker via orthology, IEA based on SLC7A5 (Hsa)
- Cyp12e1 (Cytochrome P450 12e1): implicated via orthology, IEA based on CYP24A1 (Hsa) | marker via orthology, IEA based on CYP24A1 (Hsa)
- Ras85D (Ras oncogene at 85D): implicated via orthology, IEA based on KRAS (Hsa), Kras (Rno)
- St1 (Sulfotransferase 1): implicated via orthology, IEA based on SULT1A1 (Hsa)
- nAChRbeta1 (nicotinic Acetylcholine Receptor beta1): marker via orthology, IEA based on CHRNA5 (Hsa), CHRNB4 (Hsa) | implicated via orthology, IEA based on CHRNA5 (Hsa)
- CD98hc (CD98 heavy chain): marker via orthology, IEA based on SLC3A2 (Hsa)
- St3 (Sulfotransferase 3): implicated via orthology, IEA based on SULT1A1 (Hsa)
- FoxP (Forkhead box P): marker via orthology, IEA based on Foxp1 (Rno)
- Spn28F (Serpin 28F): marker via orthology, IEA based on SERPINA3 (Hsa)
- btl (breathless): implicated via orthology, IEA based on FGFR4 (Hsa)
- Blimp-1 (Blimp-1): implicated via orthology, IEA based on PRDM1 (Hsa)
- Ptp4E (Protein tyrosine phosphatase 4E): marker via orthology, IEA based on PTPRB (Hsa)
- spel1 (spellchecker1): implicated via orthology, IEA based on MSH2 (Hsa)
- msn (misshapen): marker via orthology, IEA based on MAP4K4 (Hsa) | implicated via orthology, IEA based on MAP4K4 (Hsa)
- RunxA (Runt related A): marker via orthology, IEA based on RUNX1 (Hsa)
- Cyp301a1 (Cytochrome P450 301a1): implicated via orthology, IEA based on CYP24A1 (Hsa) | marker via orthology, IEA based on CYP24A1 (Hsa)
- hyx (hyrax): marker via orthology, IEA based on CDC73 (Hsa)
- Spn38F (Serpin 38F): marker via orthology, IEA based on SERPINA3 (Hsa)

Further genes annotated to more specific terms (2):
- p53 (p53)
- sr (stripe)
